microRNA set: negative regulation of transcription by competitive promoter binding (GO:0010944)
Species: Homo sapiens
Database: miEAA, GO Annotations indirect mature

microRNAs (262):
hsa-miR-4287, hsa-miR-497-5p, hsa-miR-4802-5p, hsa-miR-579-3p, hsa-miR-3122, hsa-miR-6835-3p, hsa-miR-4534, hsa-miR-320a-3p, hsa-miR-3150b-3p, hsa-miR-8085, hsa-miR-766-5p, hsa-miR-1185-1-3p, hsa-miR-573, hsa-let-7f-1-3p, hsa-miR-1277-5p, hsa-miR-17-5p, hsa-miR-6814-5p, hsa-miR-302c-3p, hsa-miR-6735-3p, hsa-miR-4467, hsa-miR-519d-3p, hsa-miR-92a-3p, hsa-miR-520h, hsa-miR-656-3p, hsa-miR-30c-2-3p,
hsa-miR-4775, hsa-miR-5192, hsa-miR-3689b-3p, hsa-miR-1224-5p, hsa-miR-8082, hsa-miR-6738-5p, hsa-miR-4476, hsa-miR-217-5p, hsa-let-7b-3p, hsa-miR-6513-5p, hsa-miR-205-5p, hsa-miR-655-5p, hsa-let-7a-3p, hsa-miR-6746-5p, hsa-miR-6807-5p, hsa-miR-526b-3p, hsa-miR-6504-3p, hsa-miR-5589-5p, hsa-miR-526b-5p, hsa-miR-145-5p, hsa-miR-4263, hsa-miR-8061, hsa-miR-3960, hsa-miR-3664-3p, hsa-miR-26b-5p,
hsa-miR-200b-3p, hsa-miR-137-3p, hsa-miR-484, hsa-miR-374b-3p, hsa-miR-7154-3p, hsa-miR-6867-3p, hsa-miR-302b-3p, hsa-miR-3184-5p, hsa-miR-6868-3p, hsa-miR-3616-5p, hsa-miR-433-3p, hsa-miR-9-5p, hsa-miR-296-3p, hsa-miR-124-3p, hsa-miR-20b-5p, hsa-miR-5089-5p, hsa-miR-4760-3p, hsa-miR-761, hsa-miR-4644, hsa-miR-1914-3p, hsa-miR-30b-3p, hsa-miR-595, hsa-miR-6165, hsa-miR-8075, hsa-miR-3162-3p,
hsa-miR-4795-5p, hsa-miR-6780a-5p, hsa-miR-187-5p, hsa-miR-423-5p, hsa-miR-130b-3p, hsa-miR-6834-5p, hsa-miR-4693-3p, hsa-miR-302c-5p, hsa-miR-8072, hsa-miR-1244, hsa-miR-4524a-5p, hsa-miR-503-5p, hsa-miR-373-3p, hsa-miR-100-5p, hsa-miR-106b-5p, hsa-miR-7113-3p, hsa-miR-885-3p, hsa-miR-520g-3p, hsa-miR-93-5p, hsa-miR-6788-5p, hsa-miR-450a-1-3p, hsa-miR-1294, hsa-miR-300, hsa-miR-1185-2-3p, hsa-miR-1183,
hsa-miR-4643, hsa-miR-6740-5p, hsa-miR-335-5p, hsa-miR-20a-5p, hsa-miR-3939, hsa-miR-10b-5p, hsa-miR-4464, hsa-miR-302e, hsa-miR-15b-5p, hsa-miR-3202, hsa-miR-574-5p, hsa-miR-4438, hsa-miR-5696, hsa-miR-185-5p, hsa-miR-3654, hsa-miR-376a-5p, hsa-miR-10a-3p, hsa-miR-466, hsa-miR-4748, hsa-miR-19b-3p, hsa-miR-629-3p, hsa-miR-5194, hsa-miR-3689a-3p, hsa-miR-548v, hsa-miR-520b-3p,
hsa-miR-106b-3p, hsa-miR-6838-5p, hsa-miR-6820-5p, hsa-miR-7843-5p, hsa-miR-15a-5p, hsa-miR-27a-3p, hsa-miR-4683, hsa-miR-4768-3p, hsa-miR-1226-5p, hsa-miR-6879-5p, hsa-miR-4632-5p, hsa-miR-4306, hsa-miR-302a-3p, hsa-miR-6506-5p, hsa-miR-663b, hsa-miR-4477b, hsa-miR-567, hsa-miR-25-3p, hsa-miR-222-3p, hsa-miR-103a-3p, hsa-miR-455-3p, hsa-miR-513a-3p, hsa-miR-6731-5p, hsa-miR-187-3p, hsa-miR-330-5p,
hsa-miR-297, hsa-miR-3143, hsa-miR-582-5p, hsa-miR-302d-3p, hsa-miR-186-5p, hsa-miR-27b-3p, hsa-miR-519d-5p, hsa-miR-520d-3p, hsa-miR-520e-3p, hsa-miR-576-5p, hsa-miR-590-5p, hsa-miR-6894-5p, hsa-miR-29b-3p, hsa-miR-193a-5p, hsa-miR-4433a-3p, hsa-miR-32-5p, hsa-miR-664b-5p, hsa-miR-769-5p, hsa-miR-33a-3p, hsa-miR-548e-5p, hsa-miR-98-3p, hsa-miR-619-5p, hsa-miR-520a-3p, hsa-miR-106a-5p, hsa-miR-711,
hsa-miR-512-3p, hsa-miR-424-5p, hsa-miR-3913-5p, hsa-miR-3606-3p, hsa-miR-302d-5p, hsa-miR-4731-5p, hsa-miR-34b-3p, hsa-miR-377-5p, hsa-miR-3134, hsa-miR-7154-5p, hsa-miR-381-3p, hsa-miR-92b-3p, hsa-miR-30c-1-3p, hsa-miR-4469, hsa-miR-122-5p, hsa-miR-376a-3p, hsa-miR-33b-5p, hsa-miR-4789-3p, hsa-miR-6876-5p, hsa-miR-125b-5p, hsa-miR-4685-3p, hsa-miR-1226-3p, hsa-miR-372-3p, hsa-miR-16-5p, hsa-miR-887-5p,
hsa-miR-4695-3p, hsa-miR-190a-3p, hsa-miR-4760-5p, hsa-miR-221-3p, hsa-miR-628-5p, hsa-miR-1539, hsa-miR-873-5p, hsa-miR-664a-3p, hsa-miR-513c-3p, hsa-miR-4735-5p, hsa-miR-4436b-3p, hsa-miR-3619-5p, hsa-miR-150-5p, hsa-miR-98-5p, hsa-miR-214-3p, hsa-miR-1224-3p, hsa-miR-195-5p, hsa-miR-1273h-5p, hsa-miR-4713-5p, hsa-miR-6735-5p, hsa-miR-4666a-3p, hsa-miR-8060, hsa-miR-3924, hsa-miR-4784, hsa-miR-578,
hsa-miR-646, hsa-miR-6878-5p, hsa-miR-644a, hsa-miR-510-5p, hsa-miR-363-3p, hsa-miR-21-5p, hsa-let-7i-3p, hsa-miR-7108-5p, hsa-miR-34b-5p, hsa-let-7f-2-3p, hsa-miR-6734-5p, hsa-miR-5011-5p, hsa-miR-544a, hsa-miR-520c-3p, hsa-miR-7151-3p, hsa-miR-4789-5p, hsa-miR-302b-5p, hsa-miR-204-5p, hsa-miR-4524b-5p, hsa-miR-545-3p, hsa-miR-3689c, hsa-miR-203a-3p, hsa-miR-6779-5p, hsa-miR-3973, hsa-miR-181b-5p,
hsa-miR-182-5p, hsa-miR-4252, hsa-miR-765, hsa-miR-6086, hsa-miR-29a-3p, hsa-miR-3145-5p, hsa-miR-338-5p, hsa-miR-3529-3p, hsa-miR-1229-3p, hsa-miR-216a-5p, hsa-miR-664b-3p, hsa-miR-26a-5p
